# ZFP91 (ZFP91 zinc finger protein, atypical E3 ubiquitin ligase)

Organism: Homo sapiens
Source: ChEA3 tissue library, upper GI
Content: genes co-expressed with the factor in samples of this tissue

Co-expressed genes (300):
DHX38, COX7B2, GTPBP6, HMGN1P20, UBTFL8, SLC49A4, ARFGAP1, WASH2P, TRPM7, CNOT1, RAD21, RP11-522B15.1, STARD6, CCDC71, TAF6, PKMP3, RPL39P36, TMEM221, RP5-864K19.6, COBLL1, CPSF4, RP11-697E2.6, UBA52P7, EEF2, LAMC1,
MCU, UBE3C, PICALM, RAF1, MTCH1, PTPN11, RP11-1415C14.3, RP11-713H12.2, UBQLN1, CTD-2010I16.1, PACSIN3, CHD4, CTNNB1, HNRNPK, CDV3, SEPTIN9, ENPP3, DIAPH1, APP, SLC23A2, RPL23P2, IQGAP1, CANX, VPS39, TEX261,
IARS2, FLNA, RP11-144C15.2, CCAR2, CNTN1, NFE2L1, ATPAF1, FAM120A, RBL2, DYNLL2, ZNF142, VCL, AHNAK, JAG1, DLST, ZMIZ2, KHSRP, IPO5, EHBP1L1, ARHGEF11, IGLV5-52, HDLBP, SLC38A1, ILRUN, KBTBD4,
U2AF2, GOLPH3, AXIN1, SEC16A, NAA50, GTF2IP4, PYGB, EIF4B, ADAT3, RUSF1, SPDYE21, RAB35, PRPF19, GANAB, RNF19A, ACTN4, NIN, PYCR3, CS, HSPB8, ZBED4, RP11-577H5.5, CAPRIN1, ATP2A2, CORO1C,
FAT1, COPA, RP11-598P20.3, CTNND1, SMG5, TCF20, CLPTM1, ZG16B, PARN, NUDT4B, NUDT4P2, ACTR3, SH3BP5L, SRF, IFIH1, ADAMTSL5, UHMK1, LTBR, NUP98, AC130464.1, DYNC1H1, ARPP19, IPO7, AC107081.1, TRAPPC10,
MFN2, SEMA4C, NCS1, RCC2, DGCR2, TSSK5P, PPP4R1, PLK5, SETX, RP1-101G11.2, RP4-764D2.1, NACC1, CNTNAP3P2, MCL1, IRAK1, GDI1, TRAF7, ACTR2, DUXA, POLR1B, KIF1C, MAT2A, RAB5C, BRMS1, CSDE1,
RP1-303A1.1, TP53TG5, AC013264.1, MSN, WDR44, WDR82, ACTN1, AGFG1, EVC, EIF4G1, CCT8, SLC39A14, MTMR8, SLC35A4, SEC24C, GUCD1, NCKAP1, SFPQ, MAP7D1, MTSS2, EIF4G2, TADA2B, ARHGAP23, FAM53A, ATRN,
CTDSP2, PXDNL, UBP1, TEKTIP1, SMARCD2, AC000078.5, AC011290.5, PSMD1, CENPB, RP4-730K3.3, ENTPD7, AC016549.1, ANAPC1, TRRAP, COL8A2, SACM1L, ZC3H7B, SDC1, RAPGEF1, CBLL1, GCN1, TRIM28, GSKIP, ATP1A1, NCOA3,
GALNT13, CSRP1, MID2, PRRC2A, BPNT2, PPP2R1B, BCL9L, GOLGA3, PRPF8, LAMA5, NUP188, CPXM2, ISY1-RAB43, ZXDC, YBX1, PKDREJ, TMEM123, CLIP4, CRYZP1, BCAM, NOC2L, TMBIM6, PSMD3, HSFX1, USP9Y,
COL4A2, CD109, PLCG1, TGS1, GAPDHP61, TBC1D20, LMNA, BNC1, TWF1, PLS3, PDE8A, APH1A, BTBD6, HMGCR, PLXNA1, NUFIP2, AP2B1, RAI1, NET1, ZNF768, STRN, KITLG, STK40, SEC23A, LIPA,
CDK2, ADAR, SLC38A10, PIK3R4, ALDOA, SETBP1, ANKRD50, GBF1, RALGDS, ATL3, PABPC1, MMS19, PPAN-P2RY11, DNAJC13, SAP130, A4GALT, PRPS1P2, GET4, FZD6, TNKS2, HUWE1, RP3-468K18.6, SPTAN1, CLUH, RP11-677M14.5,
HDGF, TLN1, PPP1CB, ABCC4, PURB, GDI2, CTSZ, ATP8A2P2, MMP14, EIF4EBP2, ZMPSTE24, SLC7A1, TKT, USP32, RP11-110I1.5, AC011330.5, NPPC, ITGB1, GFM1, PSMD2, STARD7, RP11-724O16.1, PIP5K1A, TGFBR2, RP11-1365D11.1
